# thyroid-stimulating hormone signaling pathway

Organism: Macaca mulatta
Source: Gene Ontology annotations
Aspect: biological process
Evidence codes: IEA electronic annotation

A G protein-coupled receptor signaling pathway initiated by thyroid-stimulating hormone (thyrotropin) binding to its receptor on the surface of a target cell, and ending with the regulation of a downstream cellular process, e.g. transcription.

Genes annotated directly (1):
- TSHR (thyroid stimulating hormone receptor): involved in, IEA

Identifier: GO:0038194
Synonyms: thyrotropin signaling pathway; TSH signaling pathway
Parent terms: is a G protein-coupled receptor signaling pathway
